GO term: serine-type peptidase complex
Species: Mus musculus
Database: Gene Ontology annotations
Description: A protein complex which is capable of serine-type peptidase activity.
Identifier: GO:1905286
Parent terms: is a peptidase complex
Child terms with annotated genes: serine-type endopeptidase complex (28)
Aspect: cellular component
Evidence codes: IEA electronic annotation; ISO sequence orthology

Genes annotated directly (2):
- F7 (coagulation factor VII): part of, IEA; ISO
- F3 (coagulation factor III, tissue factor): part of, ISO

Further genes annotated to more specific terms (26):
- Cfi (complement component factor i)
- Spcs1 (signal peptidase complex subunit 1 homolog (S. cerevisiae))
- Fcnb (ficolin B)
- Sec11c (SEC11 homolog C, signal peptidase complex subunit)
- F11 (coagulation factor XI)
- Sec11a (SEC11 homolog A, signal peptidase complex subunit)
- Proc (protein C)
- Htra2 (HtrA serine peptidase 2)
- Spcs3 (signal peptidase complex subunit 3 homolog (S. cerevisiae))
- Mbl2 (mannose-binding lectin (protein C) 2)
- Cfh (complement component factor h)
- Masp2 (MBL associated serine protease 2)
- F10 (coagulation factor X)
- Arxes1 (adipocyte-related X-chromosome expressed sequence 1)
- Thbd (thrombomodulin)
- Plau (plasminogen activator, urokinase)
- C3 (complement component 3)
- Plaur (plasminogen activator, urokinase receptor)
- Arxes2 (adipocyte-related X-chromosome expressed sequence 2)
- F2 (coagulation factor II)
- Cfhr4 (complement factor H-related 4)
- Immp2l (IMP2 inner mitochondrial membrane peptidase-like (S. cerevisiae))
- Masp1 (MBL associated serine protease 1)
- Spcs2 (signal peptidase complex subunit 2 homolog (S. cerevisiae))
- Immp1l (IMP1 inner mitochondrial membrane peptidase-like (S. cerevisiae))
- Fcna (ficolin A)
